Relations of Homo sapiens ANKRD33 in curated interaction databases, through Pathway Commons

ANKRD33 interacts with ACTA2 (BioGRID) [PMID 33961781]; ALDH1A2 (BioGRID) [PMID 33961781]; ANKRD11 (IntAct/BioGRID) [PMID 32296183]; BFSP2 (IntAct/BioGRID) [PMID 32296183]; GPSM3 (IntAct/BioGRID) [PMID 32296183]; HPCAL4 (IntAct/BioGRID) [PMID 32296183]; KLHL42 (IntAct/BioGRID) [PMID 32296183]; MBD3 (IntAct/BioGRID) [PMID 32296183]; SDCBP (IntAct/BioGRID) [PMID 32296183]; SRC (BioGRID) [PMID 33961781]; TLX3 (IntAct/BioGRID) [PMID 32296183]; TRIM59 (IntAct/BioGRID) [PMID 32296183]; UBQLN2 (IntAct/BioGRID) [PMID 32296183]; USHBP1 (IntAct/BioGRID) [PMID 32296183].